ZNF700 (zinc finger protein 700)
Homo sapiens, ChEA3 tissue library, breast

Content: genes co-expressed with the factor in samples of this tissue

Co-expressed genes (300):
ANAPC4, CFAP44, PPWD1, ZNF443, RBM39, POLI, CLK1, DMTF1, TIA1, ZNF84, CCNT2, ZNF251, ZNF337, ZNF799, ZNF266, ZNF83, AHSA2P, TRAF5, MTERF2, REV1, OGA, MSANTD2, ZMAT1, ERMARD, ZSCAN9,
PCGF3, ZC3H11A, ZNF518A, ZNF682, FAM111A, ZNG1E, ZNF160, SREK1, HNRNPH1, PAXBP1, TTC14, MYB, WDR27, PRPF39, ZNF875, PCMTD2, ZNF117, AMY2B, ANKRD10, SF3B1, RP11-488L18.4, STK36, ICA1, TRIM45, MLPH,
RSRP1, CDK5RAP3, ZNF823, ALG13, ZNF263, SENP6, RCOR3, RBM6, C2CD5, ODR4, ZNF182, ACAD11, TSC1, ZNF140, CCDC14, PHF11, SS18L1, NAIP, RP11-927P21.5, OR8G7P, ZNF852, OGT, EVL, ATOSA, CTB-78O21.1,
ZNF107, VPS45, RP3-395C13.1, MON2, POGZ, ZNF514, BRWD1, KLHDC2, BUD31P2, TIMD4, KHDC4, CTD-2319I12.3, OCM, CEP95, PBOV1, NBPF15, ATP8A2P1, ZNF839, RPA2P1, HSPD1P15, DEFB125, RP11-281B1.2, RP11-111E14.2, AC138517.5, TARBP1,
RP3-435K13.1, RP11-414H17.2, RP13-60P5.2, MTCO1P44, RP11-325K19.6, RP11-564C4.4, BCRP6, SRSF9P1, DEFB129, ZNF558, GAPDHP56, UBALD2, RP13-238N7.2, COX6CP5, KCTD15, IFNA22P, RAX, PDE7A, CTB-162E12.1, SIX6, IGKV2-26, RARRES2P6, LRRC37A2, RP11-40B20.1, RPL7AP69,
RP11-565H13.3, IGKV3-25, AP000593.6, RP11-108N13.1, RP11-241M13.2, RP11-1021O19.2, VN1R11P, OR5B21, PRAMEF2, RP11-641C17.3, AL121657.4, CYP4F35P, MTND1P27, ZBTB37, OR4A48P, POM121L12, RP11-688H10.1, SALL4P7, DUSP29, RP11-163O19.3, ALG3P1, MTND2P19, SLF2, METTL3, SNRPGP14,
PSMD7P1, CCNL2, DBIP1, RP1-232L24.1, NECAP1P1, RP11-646J21.7, SGO1P2, ZDHHC17, RP11-638L3.2, RP11-665C16.1, ZNF763, RP11-666A20.3, COX6CP1, NHLRC3, PGBD4P4, AC007041.2, PRTG, MAS1LP2, PLA2G3, UBA7, KLF1, KDM5D, PRPF3, OR1N1, TTC6,
NPIPB15, NDUFS6P1, ZNF577, RP3-445O10.1, ZDHHC21, GOLGA2P5, RP11-57B24.2, BIRC6, RP13-104F24.1, RP11-432N13.2, RP11-313I2.13, RP11-159D12.5, C6orf118, TXLNGY, RP11-175P19.2, PARP8, VMP1, OR52X1P, RP11-511B7.1, PARP6, ZNF433, GUSBP10, AGAP6, UBA5, MED28P4,
FAM86MP, DDX17, ELF2, RP11-33B1.1, LCMT1, CSAD, ZNF841, FANCL, SAMM50P1, LDLRAD4, CREBZF, ERN1, OR7E26P, CCDC74A, CST9LP2, RBM5, MORF4L1P5, RP13-104F24.3, IGKV2D-26, ZNF33A, ATR, GUSBP6, SLC25A36, DNAJA4, ZNF761,
RPL21P103, TENT2, TMEM161B, RP11-768G7.1, MTCO3P42, AC133644.3, ZFP62, SPICE1, THOC1, KANSL1L, TRIM42, SDHAP1, N4BP2L2, API5P2, ANKRD49, GTF2IP1, HEATR5B, CDRT4, RPS3AP30, AC245015.1, ZNF552, USP9YP14, DDX3Y, RP11-212J19.1, SUPT20H,
CTC-448F2.6, A4GNT, SPATA31D3, MIOX, PGAM1P13, ZFYVE16, PATJ, ELOCP19, USP32P2, AC104306.4, RP11-8P13.1, OR2V1, RPS26P5, RP1-76C18.1, AC007386.3, FAM156B, IGKV3D-25, KBTBD2, TNRC6A, RBM12B, GABBR1, ANAPC7, LINC02914, ORMDL1, KRTAP1-1,
ZNF138, CLEC2D, DNAH14, DDX42, ABCA5, SUPT7L, NELL1, MARK3P1, EXOC1, ZNF75D, RPL29P22, RP11-145E5.5, ZNF606, LUC7L, CLK2, SETP22, RPL32P33, RP11-497J7.2, MYEF2, ZNF680, SETX, ZNF451, CH17-64J14.4, MDM4, RP11-310A13.2
